Set: failure to form blastocele
Species: Mus musculus (genes given as human orthologs)
Database: Harmonizome dataset MPO Gene-Phenotype Associations
Description: developmental anomaly resulting in the absence of the cavity in the blastocyst of the developing embryo (Mammalian Phenotype Ontology, MP_0002663)
Link: http://www.informatics.jax.org/searches/Phat.cgi?id=MP:0002663
Set type: phenotype
Association: gene-phenotype associations from phenotyping studies of knockout mice
Measurement: association by various assays depending on phenotype

Genes (23):
LAMA1 INCENP GNL3 SMN1 EMG1 WDR36 POLR1B RPL38 CDH1 AATF ITGB1 PCYT1A KLF5 HNF1B TEAD4 BIRC5 PLCB3 SERPINB5 CTNNA1 FGFR2 FBXO5 PIKFYVE NOC3L
